Disease: dehydrated hereditary stomatocytosis
Species: Rattus norvegicus
Database: Rat Genome Database disease ontology annotations
Description: A hemolytic anemia characterized by altered intracellular cation content and cellular dehydration of erythocytes resulting in increased mean corpuscular hemoglobin concentrations and altered cell shapes.
Identifier: DOID:0111575
Synonyms: desiccytosis gardos; DHS; hereditary desiccytosis; hereditary xerocytosis; xerocytosis gardos
Parent terms: is a congenital hemolytic anemia
Child terms with annotated genes: dehydrated hereditary stomatocytosis 1 (1); dehydrated hereditary stomatocytosis 2 (1)
Evidence codes: ISO sequence orthology

Genes annotated directly (2):
- Kcnn4 (potassium calcium-activated channel subfamily N member 4): ISO from CTD
- Piezo1 (piezo-type mechanosensitive ion channel component 1): ISO from ClinVar
